# chemoattractant activity (GO:0042056)

Organism: Mus musculus
Source: miEAA, GO Annotations indirect mature

microRNAs (72):
mmu-miR-761, mmu-miR-214-3p, mmu-miR-543-3p, mmu-miR-10a-5p, mmu-miR-541-5p, mmu-miR-200b-3p, mmu-miR-466q, mmu-miR-124-5p, mmu-miR-1943-5p, mmu-miR-31-5p, mmu-miR-106a-5p, mmu-miR-466f-3p, mmu-miR-29a-3p, mmu-miR-343, mmu-miR-34a-5p, mmu-miR-185-5p, mmu-miR-329-3p, mmu-miR-126a-3p, mmu-miR-1192, mmu-miR-466c-5p, mmu-miR-466o-5p, mmu-miR-16-5p, mmu-miR-1936, mmu-miR-499-5p, mmu-miR-340-5p,
mmu-miR-146a-5p, mmu-miR-194-5p, mmu-miR-495-3p, mmu-miR-1197-3p, mmu-miR-27b-3p, mmu-miR-466b-5p, mmu-miR-15a-5p, mmu-miR-93-5p, mmu-miR-1195, mmu-miR-673-5p, mmu-miR-3473c, mmu-miR-3089-5p, mmu-miR-17-5p, mmu-miR-3473a, mmu-miR-344-3p, mmu-miR-135a-5p, mmu-miR-362-3p, mmu-miR-20b-5p, mmu-miR-467f, mmu-miR-669c-3p, mmu-miR-758-3p, mmu-miR-150-5p, mmu-miR-709, mmu-miR-29b-3p, mmu-miR-6908-3p,
mmu-miR-155-5p, mmu-miR-665-3p, mmu-miR-3086-3p, mmu-miR-706, mmu-miR-344c-3p, mmu-miR-27a-3p, mmu-miR-381-3p, mmu-miR-882, mmu-miR-297b-5p, mmu-miR-539-3p, mmu-miR-297a-5p, mmu-miR-298-5p, mmu-miR-1929-5p, mmu-miR-339-5p, mmu-miR-1942, mmu-miR-20a-5p, mmu-miR-17-3p, mmu-miR-297c-5p, mmu-miR-10b-5p, mmu-miR-511-3p, mmu-miR-466i-3p, mmu-miR-106b-5p
